cellular response to vitamin B1
Rattus norvegicus, Gene Ontology annotations

Any process that results in a change in state or activity of a cell (in terms of movement, secretion, enzyme production, gene expression, etc.) as a result of a vitamin B1 stimulus.

Identifier: GO:0071301
Synonyms: cellular response to thiamin; cellular response to thiamine
Parent terms: is a response to vitamin B1; is a cellular response to vitamin; is a cellular response to alcohol; is a cellular response to nitrogen compound
Aspect: biological process
Evidence codes: IEP expression pattern

Genes annotated directly (1):
- Mdm2 (MDM2 proto-oncogene): involved in, IEP PMID:15656374
